GO term: pollen tube reception
Species: Arabidopsis thaliana
Database: Gene Ontology annotations
Description: An interaction between the pollen tube, part of the male gametophyte, and the female gametophyte (typically the synergid cells), that results in the arrest of pollen tube growth, rupture of the pollen tube and the release of the sperm cells.
Identifier: GO:0010483
Parent terms: is a biological process involved in intraspecies interaction between organisms; part of pollination
Aspect: biological process
Evidence codes: IBA biological aspect of ancestor; IGI genetic interaction; IMP mutant phenotype

Genes annotated directly (11):
- FER (Malectin/receptor-like protein kinase family protein): acts upstream of or within, IMP PMID:17673660; IMP PMID:21071669
- AT3G45040 (phosphatidate cytidylyltransferase family protein): acts upstream of or within, IMP PMID:25919390
- AT5G59700 (Protein kinase superfamily protein): involved in, IGI with HERK1 PMID:31867824
- MLO7 (Seven transmembrane MLO family protein): acts upstream of or within, IMP PMID:21071669
- AT3G07070 (Protein kinase superfamily protein): involved in, IMP PMID:38689493
- AT3G24790 (Protein kinase superfamily protein): involved in, IMP PMID:38689493
- AT1G16570 (UDP-Glycosyltransferase superfamily protein): acts upstream of or within, IGI with ANX1, ANX2 PMID:25919390; IMP PMID:25919390
- AT1G61790 (Oligosaccharyltransferase complex/magnesium transporter family protein): acts upstream of or within, IMP PMID:26964640
- HERK1 (hercules receptor kinase 1): involved in, IGI with AT5G59700 PMID:31867824
- LRE (lorelei): acts upstream of or within, IMP PMID:20163554 | involved in, IBA
- AT4G13190 (Protein kinase superfamily protein): involved in, IMP PMID:38689493
